microRNA set: KQ759573.1
Species: Gallus gallus
Database: miEAA, miRBase Chromosomes precursor

microRNAs (1):
gga-mir-12287
